# cup

Organism: Homo sapiens
Source: Harmonizome dataset GeneRIF Biological Term Annotations
Set type: biological term
Association: gene-biological term associations from literature-supported statements describing functions of genes
Measurement: association by literature curation

Genes (8):
CDKN2A, CYB5R3, CD274, WAS, MET, TP53, IQGAP1, WIPF1
